Organism: Homo sapiens
Source: Enrichr library PheWeb 2019
Set type: genes mapped to variants associated with a trait
Resource: http://pheweb.sph.umich.edu/

Genes (17):
- AP003062.1
- CCSER1 (coiled-coil serine rich protein 1)
- CLXN (calaxin)
- DSEL (dermatan sulfate epimerase like)
- DST (dystonin)
- GALNT18 (polypeptide N-acetylgalactosaminyltransferase 18)
- GBE1 (1,4-alpha-glucan branching enzyme 1)
- MMRN1 (multimerin 1)
- NMNAT3 (nicotinamide nucleotide adenylyltransferase 3)
- PCBD1 (pterin-4 alpha-carbinolamine dehydratase 1)
- PYROXD2 (pyridine nucleotide-disulphide oxidoreductase domain 2)
- SLC10A7 (solute carrier family 10 member 7)
- SNAP91 (synaptosome associated protein 91)
- STAU2 (staufen double-stranded RNA binding protein 2)
- STRN (striatin)
- TLN2 (talin 2)
- WNT4 (Wnt family member 4)

Set: Eating disorder
